# SREBP-SCAP complex

Organism: Gallus gallus
Source: Gene Ontology annotations
Aspect: cellular component
Evidence codes: IBA biological aspect of ancestor; IEA electronic annotation

A protein complex formed by the association of sterol regulatory element binding protein (SREBP) and SREBP-cleavage-activating protein (SCAP) in the ER membrane; in the absence of sterols, the SREBP-SCAP complex is packaged into COPII vesicles and travels to the Golgi apparatus to be processed.

Genes annotated directly (3):
- SCAP (SREBF chaperone): part of, IBA; IEA
- SREBF1 (sterol regulatory element binding transcription factor 1): part of, IEA
- SREBF2 (sterol regulatory element binding transcription factor 2): part of, IEA

Identifier: GO:0032936
Synonyms: Sre1-Scp1 complex
Parent terms: is a membrane protein complex
